Organism: Caenorhabditis elegans
Source: WormBase anatomy annotations

Genes expressed here (7):
- tcl-2 (T-cell defective protein 2): WBPaper00005832
- ceh-20 (Homeobox protein ceh-20): WBPaper00027741
- dpy-22 (Mediator of RNA polymerase II transcription subunit 12): WBPaper00025050
- let-19 (Mediator of RNA polymerase II transcription subunit 13): WBPaper00025050
- mom-2 (Protein mom-2): WBPaper00045644
- psa-3 (Transcriptional coregulator psa-3): WBPaper00027741
- lin-17 (Frizzled-4): WBPaper00027345

Structure: TL.a
cell, which is the anterior descendent of TL.
Identifier: WBbt:0006994
Parent terms: is a post-embryonic cell
